Structure: left atrium auricular region
Species: Mus musculus
Database: Alliance of Genome Resources curated wild-type expression
Identifier: EMAPA:17316
Parent terms: is a atrium auricular region; part of left atrium
Child terms with annotated genes: left atrium auricular region endocardial lining (4)
Aspect: anatomical structure

Genes expressed here (1):
- Pdgfra (platelet derived growth factor receptor, alpha polypeptide): (TS19, RNA in situ) PMID:1322269

Further genes annotated to more specific terms (4):
Kdr, Tll1, Nrp1, Nrg1
